ELOVL1
Homo sapiens, miEAA, NPInter mature

microRNAs (23):
hsa-miR-1910-5p hsa-miR-423-3p hsa-miR-18a-3p hsa-miR-654-3p hsa-miR-652-3p hsa-miR-103b hsa-miR-330-3p hsa-miR-455-3p hsa-miR-544b hsa-miR-150-3p hsa-miR-18b-3p hsa-miR-1306-3p hsa-miR-15a-3p hsa-miR-552-3p hsa-miR-378a-3p hsa-miR-2861 hsa-miR-1224-3p hsa-miR-513a-3p hsa-miR-22-3p hsa-miR-143-3p hsa-miR-3190-5p hsa-miR-1200 hsa-miR-541-3p
